Organism: Mus musculus
Source: Alliance of Genome Resources curated wild-type expression
Aspect: anatomical structure

Genes expressed here (13):
- Hgf (hepatocyte growth factor): (TS11, RNA in situ) PMID:8631159
- Rdh10 (retinol dehydrogenase 10 (all-trans)): (TS13, RNA in situ) PMID:17473173; (TS12, RNA in situ) PMID:17473173
- Ccnd3 (cyclin D3): (TS12, RNA in situ) PMID:9603423
- Ccnd1 (cyclin D1): (TS12, RNA in situ) PMID:9603423
- Ptn (pleiotrophin): (TS13, RNA in situ) PMID:19833155
- Meis2 (Meis homeobox 2): (TS11, RNA in situ) PMID:9337138
- Met (met proto-oncogene, receptor tyrosine kinase): (TS11, RNA in situ) PMID:8631159
- Sox1 (SRY (sex determining region Y)-box 1): (TS11, immunohistochemistry) PMID:39251590
- Epor (erythropoietin receptor): (TS11, immunohistochemistry)
- Nes (nestin): (TS13, RNA in situ) PMID:7720210
- Foxa2 (forkhead box A2): (TS11, immunohistochemistry) PMID:39251590
- Podxl (podocalyxin-like): (TS11, immunohistochemistry) PMID:15701716
- Ntn1 (netrin 1): (TS13, knock-in reporter) PMID:40578544

Structure: neural groove
Identifier: EMAPA:35594
Parent terms: part of neural plate
